# Cholera Infantum

Organism: Homo sapiens
Source: Harmonizome dataset DisGeNET Gene-Disease Associations
Set type: disease
Association: gene-disease associations curated from genetic association studies
Measurement: genetic association by data aggregation from genome-wide association and other genetic association studies

Genes (12):
- ABCC2 (ATP binding cassette subfamily C member 2)
- CCK (cholecystokinin)
- CHD8 (chromodomain helicase DNA binding protein 8)
- CSF3 (colony stimulating factor 3)
- EDN1 (endothelin 1)
- GAST (gastrin)
- KEAP1 (kelch like ECH associated protein 1)
- MTHFR (methylenetetrahydrofolate reductase)
- MTR (5-methyltetrahydrofolate-homocysteine methyltransferase)
- MYLK (myosin light chain kinase)
- NFE2L2 (NFE2 like bZIP transcription factor 2)
- POMC (proopiomelanocortin)

Link: https://www.disgenet.org/browser/0/1/0/C1565321
